chr13 191558610 191559429
Sus scrofa, miEAA, miRBase Cluster precursor

microRNAs (2):
- ssc-let-7c
- ssc-mir-99a
